Compound: VU6005649
Species: Homo sapiens
Database: Probes & Drugs

Targets (5):
- TACR1 (tachykinin receptor 1): cellular pActivity 5.83
- CYP2C9 (cytochrome P450 family 2 subfamily C member 9): biochemical pActivity 4.61
- CYP1A2 (cytochrome P450 family 1 subfamily A member 2): biochemical pActivity 5.51
- GRM8 (glutamate metabotropic receptor 8): biochemical pActivity 5.58; cellular pActivity 5.58
- GRM7 (glutamate metabotropic receptor 7): biochemical pActivity 6.19; cellular pActivity 6.19
